Organism: Xenopus laevis
Source: Gene Ontology annotations
Aspect: molecular function
Evidence codes: IEA electronic annotation

Genes annotated directly: enables, IEA (17):
- npr1.S (natriuretic peptide receptor 1 S homeolog)
- gucy1a2.S (guanylate cyclase 1, soluble, alpha 2 S homeolog)
- adcy7.L (adenylate cyclase 7 L homeolog)
- adcy8.S (adenylate cyclase 8 (brain) S homeolog)
- adcy9.L (adenylate cyclase 9 L homeolog)
- npr2.L (natriuretic peptide receptor 2 L homeolog)
- npr1.L (natriuretic peptide receptor 1 L homeolog)
- gucy1b1.S (guanylate cyclase 1 soluble subunit beta 1 S homeolog)
- adcy8.L (adenylate cyclase 8 (brain) L homeolog)
- adcy6.L (adenylate cyclase 6 L homeolog)
- adcy3.L (adenylate cyclase 3 L homeolog)
- adcy5.S (adenylate cyclase 5 S homeolog)
- adcy1.L (adenylate cyclase 1 (brain) L homeolog)
- adcy6.S (adenylate cyclase 6 S homeolog)
- gucy2c.L (guanylate cyclase 2C L homeolog)
- gucy2d.S (guanylate cyclase 2D, membrane (retina-specific) S homeolog)
- adcy4.L (adenylate cyclase 4 L homeolog)

Further genes annotated to more specific terms (5):
mocs1.L, tsen2.L, tsen34.L, rnaset2.L, tkfc.S

GO term: phosphorus-oxygen lyase activity
Catalysis of the cleavage of a phosphorus-oxygen bond by other means than by hydrolysis or oxidation, or conversely adding a group to a double bond.
Identifier: GO:0016849
Parent terms: is a lyase activity
Child terms with annotated genes: tRNA-intron lyase activity (2); adenylate cyclase activity (10); guanylate cyclase activity (7); ribonuclease T2 activity (1); FAD-AMP lyase (cyclizing) activity (1); cyclic pyranopterin monophosphate synthase activity (1)
